# PMC4100111 F3

Organism: Homo sapiens
Source: Enrichr library PFOCR Pathways 2023
Set type: genes read from a pathway figure of a published paper
Resource: https://pfocr.wikipathways.org/

Genes (18):
- HSP90B1 (heat shock protein 90 beta family member 1)
- KRT8 (keratin 8)
- TRY4
- DNPEP (aspartyl aminopeptidase)
- VCP (valosin containing protein)
- PGLS (6-phosphogluconolactonase)
- CPB1 (carboxypeptidase B1)
- PRDX4 (peroxiredoxin 4)
- PGAM1 (phosphoglycerate mutase 1)
- PGK1 (phosphoglycerate kinase 1)
- CTRB1 (chymotrypsinogen B1)
- CPA2 (carboxypeptidase A2)
- KRT18 (keratin 18)
- NPLOC4 (NPL4 homolog, ubiquitin recognition factor)
- UBXN6 (UBX domain protein 6)
- OXTR (oxytocin receptor)
- PRSS3 (serine protease 3)
- PRSS3P1 (PRSS3 pseudogene 1)

Study: PMC4100111
